Charcot-Marie-Tooth disease type 1D
Xenopus tropicalis, Alliance of Genome Resources disease annotations

A Charcot-Marie-Tooth disease type 1 that has material basis in mutation in the early growth response gene-2 (EGR2).

Identifier: DOID:0110150
Synonyms: Charcot-Marie-Tooth disease, demyelinating, Type 1D; Charcot-Marie-Tooth Neuropathy, Type 1D; CMT1D; hereditary motor and sensory neuropathy 1D; HMSN 1D; HMSN1D
Parent terms: is a Charcot-Marie-Tooth disease type 1; is a autosomal dominant disease
Evidence codes: IEA electronic annotation

Associated genes (1):
- egr2 (early growth response 2): implicated via orthology, IEA based on EGR2 (Hsa)
